Organism: Homo sapiens
Source: GTRD 20.06 (part 1 of 11)
Method: at least one ChIP-seq meta-cluster of the factor in the promoter, -1000 to +100 bp from the transcription start site

Bound genes (30107):
LGR6 H2BC17 C12orf75-AS1 ENSG00000205424 PRDM2 MESTP3 ENSG00000258718 PDZK1IP1 NAA38 STX10 PI16 HCG9 SLC10A4 CEBPG PMS2P4 PKP2 QTMAN PIK3R4 ENSG00000228695 ENSG00000278206 WDR3 GPRASP1 HOXA9 PRXL2A AC064874.1
RAD21-AS1 VTRNA1-2 CIAO2AP1 LINC00471 ARHGEF3-AS1 SMAD5-AS1 ENSG00000227121 ALDH1B1 SLC39A7 SLC66A1LP LINC03057 SPAG7 SAPCD1 KCTD21 ENSG00000216775 ZNF484 RNU6-250P ENSG00000278954 ENSG00000111780 ENSG00000230521 IL9RP6 LRRC31 ART4 TESPA1 AC093620.1
ENSG00000267179 OPCML ENSG00000232187 AC135050.3 AKT1S1 ENSG00000260420 NHSL3 AC012055.1 SLC35F5 ZXDC MIR6729 SLC25A25 CHP1 LIPC-AS1 SNAP29 AC009495.1 LINC00705 NAV3 FAM86B3P ZNF189 LOC644909 MIR4500 GRID2IP MTND6P4 FBXL5
ADAMTSL4 ENSG00000218363 AP003059.2 RNU6-87P GH2 GLUD1P3 MTFP1 ENSG00000227008 MIR921 LOC124901505 LINC02098 NR1D1 ENSG00000260729 AC011450.1 ACSBG2 SLC26A2 PROZ RNA5SP180 SAMD9 GBP4 NUDT4 ENSG00000258776 RSPO3 ENSG00000235586 NCR3LG1
RBM15-AS1 C6orf120 LIN37 CCNG2P1 FAM66C AC108063.1 AC013451.2 HEBP1 CNNM4 LINC01739 H2AZ1 ZNF442 MIR933 AC091167.5 ENSG00000226570 AC073655.2 RRP8 AC105105.1 ENSG00000258011 NOB1 ENSG00000235159 ENSG00000259984 ENSG00000274235 SMCO4 LINC00484
AC092142.2 PCSK1 FAM177B TRAF4 ENSG00000219201 PSMC1 DDRGK1 HACD3 FAS SUN5 SOX2 AC073508.3 ENSG00000267740 HPAT5 RN7SL423P PLEKHB1 ENSG00000253144 GRM5 ENSG00000280311 HAMP GNAI2P2 HMGA2-AS1 SRRM2-AS1 GDF15 ENSG00000240677
FPGT-TNNI3K DNAH6 ACTR2 SMURF1 TP53I11 PSMG4 BX255925.1 ENSG00000236807 PLPP3 ENSG00000280850 DDX10 PTBP3 ENSG00000223714 AL355472.2 RPLP0P3 ANAPC10 GNRH2 AC092746.1 ROPN1B LINC01823 ZNF674-AS1 GNAT2 SARNP AC106738.1 PROSER3
RGMA EDRF1 RN7SL663P ENSG00000257512 AC027045.2 PDGFA CRYAB TRIM2 ZNF41 YWHAH LY6G6C CCNC ENSG00000243593 ENSG00000236333 TCEAL1 ZNF32-AS1 ENSG00000278993 WSB1 GSE1 CDKL1 YAF2 ENSG00000261416 ENSG00000279807 LAMTOR3 STARD4
LOC124900824 FHIP1B RPL37 ENSG00000183308 GPS1 IREB2 RN7SL546P CBL AL355073.1 AL589765.5 ENSG00000254127 ENSG00000273184 LOC105379109 PELP1-DT ANTKMT LZTS1 AL161421.1 ENSG00000246250 FAM171A1 FAF2 PRSS59P ENSG00000257169 PRELID1 AC009336.2 ENSG00000247228
MAPRE1 RPS10P20 RSKR CNTN3 MRPL13 WDR44 ABHD10 RNA5SP86 ENSG00000237931 C14orf93 KRT85 RNU4-63P ENSG00000260685 RBP5 RETREG2 CES3 IGLV1-44 RNU5E-3P PARP4P3 DNAAF9 ENSG00000250264 ENSG00000233975 LOC101928266 ALDOC RPS6KA1
ENSG00000261395 CFAP73 ENSG00000233613 ENSG00000228547 GTPBP1 EGF ENSG00000223625 FCHSD2 TBX18-AS1 PXMP2 ENSG00000189145 HMGB2 CASP3 LOC105369911 AL354892.3 SNX32 FUNDC1 ASTE1 RPL21P95 ZFP2 MEG3 AP001469.3 RAB11FIP2 SOD1 CYP17A1
DTX4 OGFR-AS1 ENSG00000270413 GAPVD1 MIR548U WWP1-AS1 TRMT10B ENSG00000255502 AL022328.3 SNHG31 PAK6-AS1 ENSG00000254131 MIR6815 ENSG00000279246 ENSG00000204060 ENSG00000282975 COLEC10 AC106739.1 ENSG00000269321 MRPL34 MAP4K3 LINC01121 ENSG00000224920 RN7SL275P NAPA
CREB3L3 AC096543.1 TMEFF2 ENSG00000235513 MIR139 METTL18 SLC9A4 NRAV PXDN SNORA57 PAF1 ENSG00000229228 MIR221 FRMD1 hsa-mir-423 NSMF ACTMAP APLP2 MIF4GD-DT ENSG00000251151 ENSG00000236447 AC007423.1 TINAGL1 NR2C2AP AC113418.1
CATSPERB SYVN1 SNRPGP20 MIR4489 ENSG00000249416 MSRB1 IFIT2 IFIT5 ENSG00000283234 RFC2 ARG1 ENSG00000183514 KIF7 COQ10B TRIM5 ENSG00000278050 LPIN1 ZFP36 ENSG00000279959 BRCA1 SLITRK3 ENSG00000279708 RNA5SP447 ENSG00000228839 ENSG00000119660
ENSG00000249965 LINC02846 C5orf63 ADCY5 EEF1A1P25 MYO3B-AS1 ENSG00000238156 COL4A5 ENSG00000270447 HRH3 SULF2 CEMP1 ZNF695 BIK DDX11L10 ENSG00000235497 ADGRA1 MIR1284 FLT1 APOBEC3B PCYT2 HBQ1 HDLBP TMEM60 TPD52L1
RPL9P27 SPRY2 MIR567 MIR194-2HG ENSG00000241993 THRA AC104564.2 CCDC90B HAUS3 ADPRS PRH1 SPEF2 GABPA PLEKHB2 UBA52 TNFRSF10A RNU6-431P ARRDC3 C1QL1 LRRFIP1 IGLV3-25 AC015712.4 RPL13P5 ENSG00000212541 SUMO2P13
SPIRE1 PRPS2 RPS13 ENSG00000280447 TRBV10-1 ENSG00000249026 ALG8 ENSG00000262691 RNU6-610P ZNF76 ACTR8 HACD1 KMT2B SUPT5H AC005288.1 RNU6-242P FILNC1 RN7SL736P PALS2 DDX41 LINC00311 ENSG00000182965 TDRKH LINC02379 ENSG00000259695
ENSG00000226840 RPL11P4 PSKH2 AC110767.1 AL354956.1 ENSG00000233543 REXO4 RNU6-670P ENSG00000232298 SDHAF3 ENSG00000216331 AL513211.1 ENSG00000267165 AC015818.2 ENSG00000213260 RNU6-94P ENSG00000260608 RNU6-296P NCSTN RIMS1 FBXO10 SNORD17 ENSG00000255469 MIR4754 ENSG00000255377
AC016700.3 ENSG00000225292 BECN1 AC009086.2 RNU6-560P AP005271.1 FAM151B ZDHHC12 HSD17B7 ENSG00000229815 ENSG00000260152 TBC1D22A ADIRF ISOC1 RAD51AP2 RASSF1 ENSG00000231376 SDC3 MAP2K6 TNFSF8 CLPP HNRNPA1P23 ENSG00000260924 ENSG00000275646 AC020663.2
ENSG00000230477 MOAP1 MYMK AC113382.2 DOCK10 SMYD2 ENSG00000257355 GFPT1 ENSG00000259236 ZNF618 XPNPEP1 KAT2A ENSG00000225755 ENSG00000280032 ENSG00000260156 ENSG00000283040 AC233992.3 NCALD CITED1 DRD4 OR5AK1P RAPGEF1 AGPS-DT SMAD5 CTTNBP2NL
AF111167.1 SEMA3F ENSG00000279644 AC078778.1 DELEC1 ENSG00000226200 QPCTL U3 ENSG00000246889 MT2A LTB FGB PLA2G2C MTRF1L H2AC16 BAZ2B-AS1 ENSG00000250282 ENSG00000261832 TMEM14C CD101 ENSG00000227198 STAU1 AC138811.1 HTR1E LIF-AS2
RPL32P7 PDE5A YOD1 NDUFB8 ZNF576 AL162274.2 ENSG00000213118 WDFY1 ENSG00000275945 AJ006995.1 OGDH N4BP2L2 ENSG00000237879 LOC100419503 LOC124900260 GOLM1 PLAUR KCNJ1 KCNK9 AGK CAMKK2 KRT8P41 ZNF7 AL353052.1 AC096736.1
CDKN3 CLK4 SNORA3B NLK ENSG00000234773 LOC101928008 ENSG00000269921 ENSG00000272639 MAP3K11 AC012462.2 NEK2-DT MIR4290 AC024267.6 DUSP7 SRC DDX50 TMIGD1 TANC2 LAMB2 PHF19 MIR548G ENSG00000259317 RNU6-1138P MTATP6P2 EDNRB
ENSG00000225259 MIR5009 SNORD33 PSMD3 LINC02766 NCKAP5L MAP3K12 GIT1 TMEM163 TPH1 RPS16P6 MAFK LCA5L DNPH1 ENSG00000230849 FAM124A NDUFB5 FAM135B ENSG00000242136 CNTN4 FLYWCH1 SMG1P1 FBLN7 ATF3 MTND6P17
ENSG00000280233 CYP4V2 CSF2 CERS2 DOK1 WDCP FZD3 TAF1C BCDIN3D ENSG00000233541 RN7SL569P ANXA10 AL356218.1 SLC2A4RG GJB6 FGR ZMYM6 AC026367.2 ATP5F1C MT-TY RPL7AP83 ENSG00000225745 DENND2D PAQR5-DT GCC2
AC007881.2 EOLA2 POLE TTC21B RGS14 ITSN2 TMEM167A TCEA2 HNRNPH1 AL157786.1 ASTN1 TNN ZSCAN16 CYC1 AC119677.1 KCNC3 IGDCC3 RNU6-20P LRRC49 AC108134.2 UBE2Q2P11 ENSG00000256030 PSORS1C2 CEP78 PYURF
PRSS30P SCAI BTBD9 AL512652.1 RAB11FIP3 Z83839.2 HAND2 NDUFAF6 ENSG00000269473 DCST1-AS1 SHD LAPTM4A CALCOCO1 ZMYND15 MIR578 NUP85 RN7SKP54 PLCD4 ENSG00000224040 ENSG00000248778 CMPK1 JCADP1 SVIP UNC79 PDZPH1P
KAZALD1-DT NECAB1 ENSG00000254198 ENSG00000273259 SERPINC1 ATRNL1 ENSG00000280544 AL356387.1 ZNF100 RPL35A H1-1 ENSG00000229259 TIGD3 VPS13C ENSG00000258256 COLQ BMP15 ENSG00000264876 KCTD15 RPS2P18 LTAP1 FTSJ1 TMPO DNAJB6P8 ZNF718
ENSG00000227925 M1AP LINC01684 BUD13 LOC100506869 TTC41P DACT1 SCAT8 GOLPH3 ADCY9 PNMA8C ENSG00000279536 RTL1 RANBP9 AC140118.1 XPNPEP3 LOC124903423 ADH5 RPL26P28 OSBPL6 ALS2CL MIR133A1HG SCAMP3 AC090150.2 OR10AF1P
AC060234.1 MIR944 RTN2 ITIH6 DPY19L3-DT SMIM12 LPCAT4 CCL3 DARS2 RCAN1 TFB2M MTND4P9 MIR4521 NEK4 MYOM2 ZNF506 ENSG00000228181 HYKK AC092120.1 MIR1185-1 ENSG00000238018 ENSG00000267261 RGP1 MIR4696 EVA1A-AS
ENSG00000262408 FKBP10 LINC01091 FZD9 PHF20 AC090503.1 FXN TRDJ3 DMP1-AS1 ENSG00000279917 CREB1 H2AC14 CHD1L TENT5C TMEM102 STX8 ENSG00000263781 TRAJ11 AL110505.1 MTCYBP32 ENSG00000273249 NXT2 ENSG00000279861 UAP1 TRIOBP
ENSG00000240435 KLHDC2 SLC25A1 AL596223.2 ENSG00000233491 MIR3124 ENSG00000225727 FBXL19-AS1 ATP5F1D PSMB8 CCDC69 GAB1 PLCXD2 LINC02200 ENSG00000256844 SUCLG1 CPSF7 ENSG00000248921 LOC105372424 SAFB2 RPSA AC020931.1 AC026191.1 ALOXE3 ENSG00000245552
PDE6G DUSP6 ENSG00000283352 DDX23 AL357078.1 NAP1L5P1 ENSG00000214593 EEF1A1P44 RNVU1-21 ENSG00000229742 ENSG00000224565 AC099518.6 ENSG00000270419 PRG4 AC002064.2 NUDCD1 RAD17P1 AC022392.1 MMRN2 TP53INP2 ENSG00000266575 ENSG00000282111 RN7SL141P VWA5B2 ENSG00000229694
ZFP91 DHX35 ENSG00000253395 ENSG00000226186 TGFB3 RN7SKP17 RNF215 TENM1 STRN3 ENSG00000270975 AOC1 AC108516.1 CNNM2 SRCIN1 VSX2 LRWD1 ZBTB9 SCO1 REG4 MED11 ENSG00000226790 METTL14 IFNA8 NUDT19P5 SAMTOR
CDCP1 AC022034.3 CCDC87 ZNF587B AP003718.1 F13B GTSF1L ZNF57 AUP1 LINC01305 CROCC2 FGF1 AL137024.1 AP003031.1 CBLL1-AS1 GPD2 ENSG00000227538 FZD8 LMAN1L HLA-DQB1-AS1 UCHL3 TBC1D17 ENSG00000213073 CKAP5 NKD1
AL445493.3 RNA5SP278 PROSER2 ZNF462 IDS KLHL6-AS1 ENSG00000265293 SCML4 AC104521.1 LOC105372558 ATF7 RPL3P2 LOC100505942 RCOR3 RPL13P10 LOC105370024 LOC107985028 PSMD12 KCNJ5 AP003472.2 CTSH ENSG00000237329 SFXN4 RAMP2 DDAH2
ENSG00000250249 LINC01734 AC005674.2 PHKB ATP6V0A2 ENSG00000264057 ENSG00000249189 LOC100421622 LOC101928682 ENSG00000232117 ARHGEF40 ENSG00000271464 AC008522.1 KIF3B ENSG00000235420 RN7SL541P MIR3161 EPHA3 DTX2 MDH1 BARHL1 ARHGDIB OR10Z1 TIPARP MIR5708
SLC19A3 AC092941.1 ENSG00000225940 MIR4502 INTS15 TACC1 ZMYM3 TXNRD3 LOC105371508 ENSG00000253258 USP31 DOCK7-DT AL691482.3 G3BP2 ANO6 TBC1D9 ENSG00000219622 JADE1 CGGBP1 DCLK2 UBE2Q2P6 LCMT1 ENSG00000254271 MIR122HG HYCC1
GABRG2 LOC124906140 AC026787.1 NOX1 FKBP4 NIFK CRTAP RNU4-53P CCT7P2 ZNF266 HPD CD63-AS1 AC073655.1 ZFP36L2 GLT8D2 ENSG00000244932 MIR378H ENSG00000255270 TBC1D19 ENSG00000252824 AGO4 REST SNORD115-8 CREB3L1 FST
ENSG00000257645 SH3GL1 AC068790.2 ENSG00000271741 EIF3E TSPAN17 S100PBP ENSG00000227755 MTF1 DNAH10 APBB2 AC008764.7 AC005332.1 NCAPH2 RNU6-748P SEC61A2 AC009268.2 NAA80 KRTAP10-9 Z93930.3 HIBCH LOC124900553 ENSG00000257847 INKA2 TMEM62
IL4R TK2 DRC5 ENSG00000242908 OTOG MAP7D3 RNA5SP290 AC111182.1 COBLL1 FGF14 ENSG00000244167 COX20 SLC71A3P AC243773.1 HAGHL AC006441.4 ZNF235 EMX2OS MAFA ZNF26 STX16-NPEPL1 SOD1P2 TNFSF12 STRN SSH3
URGCP FAM153CP PPP1R11 ENSG00000228232 SAXO3 FIGNL1 MIR6745 WDR36 SPCS3 HAGH AL592166.1 YIF1B EIF3A NOP35P1 PAQR9-AS1 ENSG00000271118 AP003392.4 DAAM2-AS1 ARL6 LINC02901 AC010325.2 MIR4254 ENSG00000253991 RPL5P18 ENSG00000275871
STIL ENSG00000278967 ZNF791 ENSG00000281469 AL117350.1 DNAJC9-AS1 GSTCD ENSG00000277907 PRPF40B ENSG00000266048 PDE4B SIRT5 VPS35L MSRB2 ADAM19 RNU6-565P DYRK3 PGM5P2 NDUFA10 MCFD2 HCK ENSG00000237947 ENSG00000249284 PAXIP1-DT ARMC7
AC122710.1 QNG1 ENSG00000229167 ERVE-5 NEUROG2-AS1 ENSG00000279759 ODAD3 THADA LRRN4CL CLSPN AC139149.1 PIK3R6 CRYGS PSEN2 ENSG00000215023 RN7SL484P ENSG00000257012 RPS3AP12 GATAD2A BMF CEP41 AC010139.1 STX11 LOC100505774 LOC105375992
ANKMY1 ENSG00000267640 CFAP20 ENSG00000282300 ULK4 ENSG00000255057 LOC100419894 RAB5IF ENSG00000255236 AL136307.1 SCARNA21B NRSN1 SMYD4 EYA1 ENSG00000249363 WASL LOC124905258 AGTR1 ZNF25-DT NKRF RPRD1B ENSG00000241788 LMBRD2 HSPB1 LRRC34
RNU6-1316P MIR5787 ZDHHC1 TMEM128 DCAF15 STK4-DT KIAA1191P2 AC012615.2 SEC61G LINC03014 ENSG00000279068 DOK6 ENSG00000234311 ENPP7 PIGX LPCAT1 NFIA-AS1 AC006441.3 PKIG LINC01097 RAPSN ENSG00000279122 ZNF592 JTB-DT OPA1
PRRX2-AS1 FAM13B BTBD19 ENSG00000249649 LINC01318 ENSG00000279630 ENSG00000225098 C1orf216 TEX51 CLU EHMT1 AC023115.1 IL1B PID1 MYO1E APEH ECE1-AS1 GPR176-DT OARD1 SLC49A3 LINC00184 MT1F AC068790.5 ENSG00000239500 ENSG00000257345
RNF17 LINC01109 ENSG00000258581 ENSG00000258540 CFL2 AP1B1P1 CD58 U62317.1 DENND1C CLCA2 ENSG00000226441 MAPK10-AS1 ENSG00000233482 DCAF13 PRPSAP2 SF3B5 HSPA6 RPL9P20 ENSG00000260914 SLC4A11 ENSG00000272921 RNU2-2 PDIA5 AC074044.1 SSB
ABCG1 AL355314.1 ENSG00000229068 ARPC4-TTLL3 ENSG00000227992 AL133329.1 ENSG00000234604 LOC107985688 LINC02728 MYADML ENSG00000252569 MIR3661 PLAC8L1 ZDHHC23 AC091544.2 TRAV12-2 ENSG00000227036 AC010737.1 MT-TE ZNF441 LDLRAD3 ENSG00000219302 FOXN2 TOR2A CIMAP3
CYB561D2 WDHD1 ZNF605 AC243585.2 C5AR2 ENSG00000270316 CACNG2 RPP14 MCM8-AS1 LINC01260 FIBCD1 TSNAXIP1 PSMB8-AS1 CASP8AP2 SGCA G0S2 ENSG00000214145 ID1 MYO18B AC243967.3 HINT2 RNU7-1 RIN2 RN7SKP195 ENSG00000264834
AC009137.2 BMS1P3 ENSG00000223375 PLA2G4D KCTD18 QKI SCIRT GAPDHP54 STAG3L1 NLRP11 AC117569.1 AP003465.2 RASA4B ENSG00000211513 INPP4B AL162741.1 ENSG00000263934 LOC124900560 C8orf34 ENSG00000217566 OXSM TSPAN32 AL450306.1 MIR1915 PPP1R12A-AS1
ENSG00000270917 HBZ AL031674.1 ZNF485 LOC107985876 FAM25A ENSG00000262703 POMK SLC2A12 MAJIN APOBEC3G MRPS34 KIAA0040 RNU6-82P RPL17 ENSG00000264070 OR7E2P ENSG00000255541 ENSG00000220412 RNU6-800P RN7SL749P TCIRG1 SLIRP CSHL1 LINC02029
SALL2 SUMF2 SLU7 AC015912.1 SEPTIN4-AS1 NLGN1 ANKRD40 RBMS1 ZNF644 ILKAP LOC124900464 MLXIPL FBXO11 GPR132 ENSG00000188707 GDPD1 ATP8B1-AS1 ROPN1L PITX1-AS1 STK38L AC083836.1 PPP2R5B KYAT3 KRT18P37 DISC1
DAND5 EEF2KMT HIGD1B MIR4679-1 AC073283.1 RBM41 AKAP12 C16orf95 AHSA1 ENSG00000254427 LNCATV DSC3 AC068870.1 IFT74-AS1 FBXO42 MIR2052HG CLEC1B ENSG00000242073 ENSG00000250362 MIR6761 RN7SL334P MCHR1 USP53 ENSG00000259581 ENSG00000261002
SLC27A5 ENSG00000252096 MAP4K5 OLA1 AC022903.1 DYNLT5 AL355300.1 OR7E111FP AC004233.2 SERPINB3 DHX33 NEUROD4 GLT1D1 ANKRD26 RPS2P6 OR4C6 ENSG00000261423 CCDC194 IL18RAP FARSA ANKRD44 GSTM5 HSP90B1 PRKAB1-AS1 AKR1D1
SGTA ZNF780B DNAI3 ENSG00000279821 RNU6-793P TSPYL1 UGT8 TMED2 SH3BP5L H1-9P MT-ATP8 EBLN2 INF2 AL121906.1 FBXL19 C1orf50 ENSG00000259773 RPL21P54 ENSG00000254497 ABHD12 HSPE1P24 EPHB6 SPART-AS1 ARHGEF10 AC087292.1
VRK1 CFAP206 ITCH ADORA3 KCTD13 ENSG00000255073 AC021739.2 EPS8 ENSG00000243491 SH2D3A ENSG00000205682 ZNF470-DT SLC16A7 TRRAP SAMD14 AC134349.1 TXNL4B MYBPC3 SH3GL1P1 BNC2-AS1 RPL27 WDR7-OT1 PSD2 ZNF547 MIR4443
SPMIP2 MIR570 RAD18 H4C16 ENSG00000224289 ATG101 ENSG00000253603 MARVELD2 LYZL1 PDE4A SLC43A3 ENSG00000260430 CPNE6 AC005479.1 IQCH ENSG00000259066 AC131971.1 CCNB2 ZFYVE19 RNA5SP490 GOLGA4-AS1 ELF1 ENSG00000257275 ENSG00000257271 CNKSR2
DDX39B CDC6 EIF2B5 BCAS2 BRD7 ETF1 LXN C19orf38 CA13 F9 FZD10 UBLCP1 PKDCC RNU6-599P ENSG00000271278 GPBAR1 GPD1 ENSG00000227038 HIST1H3B AC013356.2 CFAP58-DT DHX37 DERL3 SYT11 LILRA1
TOX3 CHROMR UBQLN2 Z98752.4 ENSG00000236277 ENSG00000279930 MTFR2 ENSG00000232059 MARK2P7 DPY30 C19orf18 RPL23AP90 IFI27 BOLL RPL22P3 GPR157 RN7SKP3 LINC01791 UBA5 AC005486.1 MCCD1P1 SDK1 USP21 UBXN7 ASXL3
MIR7856 AC003991.1 NCOA4 ENSG00000238008 ENSG00000280194 TRAJ21 EIF3I DLG2 AC016526.4 ENSG00000279747 HOTAIRM1 SLC2A6 ZBTB48 ZFYVE21 ENSG00000277986 RPL39L SLC9A1 BX539320.1 COPB2-DT GABBR2 RPS4XP5 ENSG00000266906 SORBS3 RNU6-1010P NEK6
ZNF136 TRIM33 PSMB1 ROBO4 ZNF438 ENSG00000267113 SAC3D1 ENSG00000227988 SNORD24 TAS2R2 AC027279.2 ENSG00000259349 ENSG00000273155 SHC1 RPS4X OR2C1 CAPN1 AL390961.2 LNCTAM34A ATG5 KIF23 LOC100421985 ENSG00000277103 GTSF1 GRK3
ENSG00000268870 ENSG00000247049 ENSG00000222604 AGA-DT MED22 CNOT1 FAUP4 NUS1 BRD8 TFF1 CNKSR3 C16orf54 CCL20 ACSL5 EEF1A1P45 NEURL4 RPS26P48 RNU6-842P KCNK16 TEX50 HPS4 LAPTM4B P3H4 KCNB2 SUCO
TWSG1 TTLL6 SELL RNF145 ENSG00000276057 RNY4P13 SERPINB6 GPR160 PPP4R2 RPS15AP6 ENSG00000279154 APMAP CD6 ENSG00000279904 BRAP C1QTNF8 ENSG00000241350 AL359792.1 ENSG00000283590 NAMPT MPL AL138895.1 EMC6 MAN1B1 AC097658.2
HNRNPU FCRL3-AS1 ENSG00000254314 TBC1D2B ANKRD61 LARGE1-AS1 AC009148.1 HDIP1 ENSG00000270708 TMEM265 SMARCAL1 IFNGR1 HEXA SNORA16A KBTBD3 VSIG4 ENSG00000272195 AC147651.3 AC009269.3 CSGALNACT2-DT ENSG00000279881 ASIC2 ANKDD1B ENSG00000283241 EFCAB6
POM121 PEDS1-UBE2V1 AC017048.2 PLAAT4 PSMA6 TEX11 LINC02843 PTK2 LINC00691 GLMN NIFKP8 MFSD11 TMEM50B PPM1H VPS29 CAMKK1 STK40 SMCR8 EPB41L2 ENSG00000214549 LOXL1 RNU12 SYCE1L AIMP1 STXBP5L
FAHD2A TFEC ENSG00000258963 ENSG00000253396 SNHG7 PLAC9 LOC100129456 MIR4522 ALDH1A1 AL137784.2 FAM120C HAUS8 KIR2DL4 AC008780.1 CENPM CENPS RPS6P8 LGR4 AL109930.1 NDUFA2 ROBO2P1 PLA2R1 AC104187.1 ZNF507 TCN2
COG5 ZNF721 CXorf65 ENSG00000251391 AIRIM FRG1-DT HEPACAM AC107884.2 SPIN4 NMT2 GAS7 ALKBH4 MTCO1P30 VAMP7 SSTR5-AS1 AC090952.2 PIKFYVE ZNF385C PIP4P1 ENSG00000268230 ZNF251 PIAS3 MRPL3 TSPAN15 ENSG00000271220
TRMU RAD9A AC025370.1 GAS2L2 LINC03100 ABHD14A-ACY1 KCNH2 AC087289.2 RN7SL69P ULK1 PKD1P6 H2BP6 MIR1227 CLDN12 KRT18P60 ENSG00000227495 FBXO7 ATAD2 AC027335.1 LSM8 DYNLT1 SPATA7 WIPF2 TRGJP2 ENSG00000227028
CSTPP1 SERPINE2 DCAF11 AC104457.2 PSD2-AS1 PRC1 ENSG00000226810 AC037459.3 ENSG00000276784 AC002511.1 RRP1B ENSG00000275017 IGHV1-45 BRSK1 MTND2P5 RDH16 FMC1-LUC7L2 VOPP1 RPL17P29 GPI OCIAD1-AS1 ACBD3 CD79B SSPN-AS1 RPL31P16
CFAP97 UBXN8 AC073283.2 UNKL SEC11A HAL WDR81 ENSG00000273796 FETUB P2RY1 SHANK1 PLCE1 ZNF311 MAN1A1 KLLN UBA6 ENSG00000267737 ARMH3 ENSG00000267530 HINFP PIGO-AS1 MEF2C ENTPD1 TMEM263-DT UNC13C
PPIAP49 AC004067.1 CFAP46 PPP1R14A AL022313.2 ENSG00000250654 CLPX LOC124902571 ENSG00000178631 CSNK1G2 SLC12A6 LINC02473 ENSG00000237298 ENSG00000250716 ZKSCAN3 P2RY4 IP6K1 ZBTB14 ITIH2 ZNF461 RN7SL581P ENSG00000244668 CTNNBIP1 ENSG00000235994 HARS2
GOLIM4 RAPH1 AL162274.1 AC010632.2 FBXO17 NR1H4 PLTP C4BPB ERRFI1 PNPLA5 AC073314.1 ENSG00000231470 AC012506.3 GFPT2 LINC01093 ZDHHC8 SPINK5 GABRA2 SCRN3 DHX34 RTN4IP1 LINC01990 NUP155 ENSG00000239503 AC068189.1
MIR548M RPLP1 ENSG00000233038 CLCF1 RPL26L1-AS1 CAPN12 HMG20B MTCYBP23 CTBP1-DT ZNF133 TMEM179 ZBED8 AC011445.2 CYFIP2 CRY1 TREX2 PDE11A AC013480.1 STARD5 ENSG00000253921 ENSG00000278665 C19orf47 ARTN RN7SL344P KANSL1
CD300E TRIQK RPL23AP5 RAP1GAP SYNDIG1 ENSG00000186508 LYPD3 FCF1P5 ENSG00000250860 GABBR1 RFKP3 ENSG00000279919 CRAMP1 HBP1 ENSG00000272693 AC003986.2 TMSB4XP4 MIR3677 ENSG00000267334 RPL27A PTPRR ENSG00000232111 AC244021.2 ENSG00000225558 KRTAP23-1
RFX7 VIM ENSG00000243193 TMEM268 ENSG00000263862 ENSG00000281501 TGFB1I1 AC135178.4 PPIAP86 CA2 RN7SL382P ENSG00000279767 LRRC14 XRCC6 FADD ENSG00000218459 MIR548F5 ENSG00000241134 RNU6-939P CATSPERG ENSG00000242729 RNF141 VPS16 AC021755.3 ZNF684
SLC17A8 ENSG00000224321 SDHAP1 ITPKA AL137798.1 ENSG00000273596 GPR26 MTMR12 RN7SL680P SUPT3H CACTIN-AS1 RNU6-24P MTHFD2 SULT1C2P2 DMAC2 LOC100421347 AIRE EFNA5 ENSG00000257664 ENSG00000237643 AC107886.1 RNF7 LINC01925 SSPN ENSG00000225551
SSX2IP ENSG00000244313 PDZD7 WDR41 PEG3 JPH4 LOC105372435 JAML ZNF500 PPP1R12A INHA LRCH3 TAOK3 ULBP3 NLE1 LOC124907725 CSE1L-DT LITAF TASOR2 ENSG00000261485 ENSG00000271086 AC024610.2 OR51A3P RAB8B ENSG00000224149
RPS29P19 MRGPRX4 ZNF837 ENSG00000213104 AC025162.1 FA2H RPL23AP50 ENSG00000267676 TNFRSF10C LINC02906 CSF2RB ZSCAN26 RNA5SP441 MIR4801 ENSG00000179038 GTF2A1-AS1 TM7SF3 SDAD1 SPAG16 SHKBP1 MIR99AHG E2F2 NR2F1 ZNF236 CLCN2
AC133550.3 STC2 ZNF385B CD2BP2 GNLY NUDCD3 TNFSF15 BIN1 AP003774.1 ENSG00000267751 SERF2 ENSG00000262526 CDC42 CORO7-PAM16 KDSR-DT CBX3 ENSG00000259577 AC013553.3 NDUFB9 AL008582.1 ENSG00000232352 RN7SL616P RNU1-38P ENSG00000232959 AC092979.1
ENSG00000271430 PARP16 PLXNB2 RRP12 DEFB121 AL359258.2 SLC24A5 HSD17B8 ENSG00000280219 AL356488.2 ENSG00000173867 MIR2276 RN7SL182P ZNF503-AS1 RN7SL384P ENSG00000278334 AC004895.1 ENPP3 NEK10 SSR4 AC090912.3 SLC9A2 PTX4 AC137630.3 CCT2
TXLNG AC000123.1 LINC00906 NDUFB8P2 TMTC1 EIF2AK1 KANK1-AS1 RNGTT PHB2 ENSG00000234122 OR5B17 ENSG00000263884 SMPD4BP ENSG00000225675 ENSG00000233885 RNA5SP20 KRT19 ACTR5 AC008264.2 PLCXD1 FAM151A SUPT6H PCDHGA12 VWC2L SPATA9
RAB2A IGFL1P2 TMEM256P2 RARRES2 MOG ZNF283 SCARNA16 AC015802.4 R3HCC1L RPSAP47 LOC105370777 MT-CO1 AC087893.2 AL354872.2 ST13P19 PKNOX2-DT RN7SL503P AJUBA AC010205.1 ENSG00000254765 AC011471.2 ENSG00000224505 SLC35D4 ENSG00000272645 RNU2-69P
SLITRK6 YBX1P7 ENSG00000267895 ENSG00000253181 OR2V2 LINC01224 SLC25A19 AC104640.1 MRGPRG ENSG00000271180 LINC00283 CDCA8 PPP1R26P1 ACAD11 ZNF784 ENSG00000279086 ZFAND3 LTB4R2 MIR103A2 AL031985.3 ARMC12 ACSM1 AL360182.2 SIAH2 ENSG00000213587
SMIM18 ENSG00000255967 SNORA2B UQCR10 WWC2-AS1 KRIT1 PTGES2 ATPAF1 ELMOD2 CCDC43 HMGXB3 AP003119.3 RPS4XP16 EIF5 MIER1 MIR411 TMCC2 MAPK13 IFI30 ARCN1 PSMD7-DT CTSW LINC01011 AC020559.1 TRBJ1-4
AL512347.1 ENSG00000277764 RNU6-564P VLDLR AL160291.1 FMNL3 ZNF563 ME2 PLP1 HMCN1 MYSM1 PRANCR PHB1P9 AL603839.1 AL513165.1 ENSG00000257839 LY6E ENSG00000259544 SLC35D2 QDPR ENSG00000249112 OBI1-AS1 SNORD114-28 AJ009632.2 KRTAP5-7
FXYD1 ISY1-RAB43 LINC02613 EFCAB11 TMEM97P1 STK25 RNPEPL1 SDC1 CDC42EP5 TBC1D20 RPL7AP38 TASP1 RN7SL181P IPO4 MLLT6 CAMTA2 RAB15 PI4KA ENSG00000176912 BBC3 FAM86B1 ZBED11 MIR4452 ENSG00000242198 AP000763.4
MARF1 ENSG00000230438 LYLDT1 ENSG00000253618 DGUOK-AS1 GGT6 AC009961.1 NOL7 TSACC DAZAP1 KRT4 ADGRG4 LHFPL4 MTND5P16 SCOC JAM3 LOC105374989 ENSG00000225746 PTPN12 ZNF542P AL450344.2 KRT18P13 ENSG00000254966 LOC124900269 RHOG
MIR9-3HG ENSG00000249779 ZNF114 ITGA2 ARHGEF38 MIR320C1 ZMYND10 NT5M ABHD12B ENSG00000251644 BCL2A1 ENSG00000266473 RBL1 ZMAT1 SNORA67 KNSTRN BICDL1 ENSG00000230918 NACA MRTFB GPSM3 ENSG00000279977 MIRLET7IHG ENSG00000230832 GLIS1
ARSF RMRP DNAJC27-AS1 ENSG00000234174 PGAM5 GOLGA8A NFE2 MECR ENSG00000268797 ENSG00000239828 ENSG00000256237 OVOS2P TC2N ENSG00000277602 AL133406.3 AC012358.1 RNA5SP351 SCRIB ENSG00000255666 SLC36A1 ENSG00000266969 ENSG00000279602 ENSG00000186704 AL033504.1 TEK
AL591742.2 ENSG00000231188 C3orf80 RDM1P5 RAB1B ARMH1 CPVL-AS2 MTERF2 CISD3 ENSG00000233058 ENSG00000279613 ENSG00000279039 ENSG00000228507 STAT3 LIPE RN7SL434P AC007389.5 TEX26-AS1 AL022724.2 PPP6R1 EOMES RPS14P1 ENSG00000198857 ENSG00000248200 PABPC5
MPEG1 ENSG00000258665 PIK3CG AC079949.1 POLR3G ENSG00000180221 YPEL5 NBPF9 AC002470.1 SHISAL2A RNU6-323P CXCL6 ENSG00000258417 NARS2 PCDHB16 C9orf78 PSTK CIB2 S100A6 AL357033.3 AKAP1 CDH17 ROBO1 CENPH ADCK1
FHL5 LINC02396 AC125613.1 NCKAP1 AC025048.1 PCOLCE GP1BA ZNF273 PHOSPHO2 ENSG00000250115 ENSG00000277269 MAF GSTM2 ATP5F1AP3 LOC105371430 EMG1 FMO9P ENSG00000231703 AC009133.4 GYG2P2 CKS1B PSMD2P1 FAH LOC100422526 MYOCOS
TRIM8 SLC43A2 AC002056.2 AL121672.1 GDI2P2 PODN KHNYN RNA5SP352 XKR9 WDFY4 ENSG00000234896 AC000403.1 LINC00708 TDRD10 AC005089.1 ENSG00000247373 DBT DNAI7 GIMAP6 PAX1 ENSG00000279604 VAPB SREBF2 ZNF90 KRTAP5-10
OR10J9P METRNL AC091729.2 TYW1 ENSG00000242366 AL354760.1 HOXC5 SMIM2-AS1 AVPR1A GUSBP2 SNORD115-44 ADAT2 ENSG00000276678 SPATA17 FAM133GP CFAP20DC MRPL35 AC011503.2 PLCE1-AS1 ENSG00000229744 LINC01589 LOC124905013 SHLD3 TNFRSF10B-AS1 TMEM192
ENSG00000254842 ENSG00000229299 RNA5SP437 GJA1 ENSG00000228121 SERPINB4 ENSG00000270591 LYG1 HIST2H2AA3 ENSG00000279822 JMY TMEM267 ENSG00000260714 CYTH2 TRAF2 ENSG00000279859 SNORD52 AL157371.1 ARPP21 GSPT1 PRR27 TNRC6C-AS1 NPAS4 DOK5 AC007637.1
EBF2 BCL2 ENSG00000283332 ENSG00000234569 ARL14EPP1 HHATL-AS1 PRRT1B BRI3 COQ3 FUNDC2 GDF9 ENSG00000218890 ADK ENSG00000259557 ENSG00000234928 C8A SURF4 AL139316.1 PHKA2 POLR3F FBP1 KIAA1328 LNCOG ENSG00000254002 AL391422.2
LOC101929566 MIR4661 GALNT8 DAAM2 LOC100421868 KRT89P ENSG00000279495 ENSG00000233278 EMC9 PAPPA ENSG00000263017 ENSG00000172974 ENSG00000227241 CCDC40 SLC10A6 SLC38A2 ENSG00000257920 RNU6-481P ZNF112 TAGLN AC011498.2 ENSG00000235483 CCDC77 EIF2B4 CHRNB2
TTYH1 RNVU1-28 PARP12 KIFAP3 PRSS27 EXOSC10 KIF2A CFL1P8 LOC124900883 FNIP1 LINC00604 MIR3689F ENSG00000267203 ANKS6 AC009093.6 STEAP4 ELL2P2 TRAJ14 GADD45GIP1 TCF19 SRP19 CBX7 WARS2-AS1 UBE2M OR51A6P
ENSG00000259370 ZBTB8A OR7A5 ACTN3 ENSG00000259380 RN7SL635P ENSG00000252473 ENSG00000255872 BRAF SYNJ2BP RPL21P29 ENSG00000280040 ENSG00000270330 MRPL28 AC005785.1 PEX5L HK1 ENSG00000197670 HOXC10 TPM1 ENSG00000260882 CASD1 RNU1-72P ENSG00000174325 LDLRAD4-AS1
RUSC1 MIR548AD AC064801.1 JOSD1 ENSG00000254719 OTULIN ENSG00000217041 TM9SF4 MGME1 AL160006.1 ENSG00000279827 PRMT7 ENSG00000262133 DET1 SOCS4 LACTB2-AS1 AC016831.1 ENSG00000258968 TBC1D3P5 ENSG00000236352 AL357140.2 AC010719.1 C3orf85 AC141002.1 TTYH2
RPL31P8 MDH2 TOP1MT MED8 OOEP OXNAD1 CLEC16A SLIRP-OT1 ENSG00000267582 HSD17B3 SGTB P4HA3-AS1 MALRD1 ENSG00000255790 RPS27P5 RN7SL700P ENSG00000255642 AL731577.2 AC007907.1 PTPN14 ENSG00000229672 CSE1L PXK ERAP2 TMEM9B
ALDH7A1P2 ENSG00000199927 ENSG00000269403 PHF7 TENT4B RPL31P28 AL157400.1 ENSG00000169075 SDCBP2 AP000892.3 LCN15 RSBN1L AC027373.1 EVX1 ENSG00000244239 DNAL4 LRCH4 C10orf143 TRIM15 H3C8 DDX52 ENSG00000256984 AC074131.1 SOCS1 SFTPB
ENSG00000277469 AK4 ENSG00000235804 POU2F2 LINC01283 FBXL13 ELMO2 TUSC3 SNX3 ZDHHC2 ELP4 AC110285.5 FPR3 TWIST2 ENSG00000269939 DUSP2 CCDC126 DPY19L2P3 LOC105376805 LOC196469 ARHGAP27 MTCO2P12 GPX3 MAP2K1 FAM30A
PRELID3A PDRG1 HMGN1P10 OR2AQ1P HCCS ENSG00000260000 LOC107984970 ENSG00000267245 ENSG00000243675 MT-TK MDH1B ACTR3C GNAQ FAM53A ENSG00000274949 ZNF705A AC026124.2 AC097372.2 CCDC177 ZNF84-DT ENSG00000267287 RPL7P50 AC011815.1 MAP3K2-DT TMEM200C
ENSG00000256164 ENSG00000227016 LAMC1 GREM2 AC078802.1 SPOCK3 E2F7 RNF121 ZNF174 SMARCE1 MIR4737 ENSG00000282682 OXA1L ATP5ME LOC124903398 CLEC3A ENSG00000264289 PRUNE2 MED30 ENSG00000274256 ANK2 FAM156A ENSG00000279410 ENSG00000225728 TSEN34
CEACAM7 ENSG00000279340 ENSG00000238164 ZFYVE28 MIR15B RPS15AP19 DCUN1D5 KIAA0930 PACS2 PCDH17 OR7E36P AL022310.1 ATP6V1G1 LOC124901405 ENSG00000206120 OOSP1P1 MIR34C ENAH CREB3L2-AS1 TESC SEC24B ENSG00000274154 PITPNM1 TCAP TMCC3
ENSG00000254860 AL645941.3 INPP5B ENSG00000243352 ENSG00000275250 RN7SL306P ZNF836 ENSG00000242337 TUSC7 OTUD7A ENSG00000270322 PRPF19 NDUFV2P1 MPHOSPH6 RNF182 KRT18P14 ANGPTL7 MIR3154 NACA4P CFAP418 PARVA OSCAR ENSG00000242687 ENSG00000254433 LINC00856
BCL2L11 CASC3 ANK2-AS1 AC006305.2 ENSG00000248740 LINC01953 ENSG00000252719 ENSG00000257359 KDM6B TNXB IKZF5 RETREG1-AS1 SLC16A3 AC010487.3 SPRY1 AC011468.5 AC011840.4 AC015923.1 ENSG00000225336 AL590867.1 ENSG00000250815 ENSG00000228015 PABIR1 CHST3 ACD

Factor: PPARG (peroxisome proliferator activated receptor gamma)
